abnormality of cation homeostasis
Homo sapiens, Harmonizome dataset GWASdb SNP-Phenotype Associations

An abnormality of cation homeostasis. (Human Phenotype Ontology, HP_0010929)

Link: http://jjwanglab.org/gwasdb/gwasdb2/gwasdb2/go_trait/HP:0010929
Set type: phenotype
Association: gene-phenotype associations by manual GWAS curation
Measurement: genetic association by data aggregation from genome-wide association and other genetic association studies

Genes (406):
CASR, TF, SELENBP1, MUC1, PCSK7, SIK3, PAFAH1B2, SIDT2, CSTA, PPCDC, EPHA6, CSMD1, ZPR1, RAB6B, TAGLN, TMPRSS6, HFE, SRPRB, TRPM6, APOA5, BUD13, APOA4, LUZP2, SHROOM3, ANK2,
MIX23, CA1, CYP24A1, CP, ARID1B, FAM162A, DGKD, CARS1, GCKR, SERPINF2, DOCK1, CD109, SLC17A1, PARP9, COL23A1, ANKS1B, KPNA1, NELL1, CDV3, THSD7A, MECOM, FAM13A, KCNQ5, WDR5B, SGCZ,
PRKN, TCF12, TFR2, FNTB, NFIB, PIGH, CARMIL1, LINC00536, TYR, WDR81, ABCG5, CCN4, ADRA1A, MDN1, RSPH1, TRAK1, TTC7B, LINC01588, PRMT7, KLHL13, TCERG1L, KLF12, TMEM132C, SDCBP2, AGBL1,
KIRREL1, SERPINA9, PLXDC2, MIR22HG, MAGI2, PARD3B, LRRC4C, PLEKHH2, AK5, PRPSAP2, C11orf40, MAD1L1, KIRREL3, DHX33, LRRC17, PYGB, RGS14, RUNX1, RFC3, TENM4, TUBA3C, LMBRD1, MX2, GPHN, EML5,
CPVL, DLG2, GHR, ARSB, HPCAL1, OPCML, GLIS3, PKD1L1, TAF15, SYT6, KIAA1217, SLCO3A1, NPAS2, SOX5, GLCE, CNTN6, UNC5C, SHC4, ITPR2, AKAP6, ST6GALNAC6, ACBD3, STOM, SERPINA5, TRIM6,
PLXNA4, SLIT3, ATXN1, JPH3, LNX1, GALNT18, RBFOX1, LRRC3B, COL27A1, PHIP, TTC27, CHN2, NCKAP5, GRM7, RALA, CEP120, SLC44A3, RHOBTB2, USP13, GAB1, OFCC1, CACHD1, RASSF6, SPOCK3, ZBTB20,
RPH3AL, LARGE1, SATB2, INPP5F, SBNO2, RIMS2, ZNF202, COPS9, PRICKLE2, CYLD, DTNA, SERAC1, FTO, COL28A1, ANO2, TMEM225, IRF6, VAT1L, YPEL2, VPS72, NTN1, RBM47, ING3, SLC37A1, CDIN1,
PTPN2, MSI2, MADCAM1, RNF152, FAM187B, ITGA11, SLC13A5, TMEM14A, BCKDHB, KYNU, ZNF415, TNFRSF10B, TMX4, MYO16, CPEB3, NRG3, BRSK2, ERC2, MUCL3, EGFLAM, ETS1, PBX3, TUBGCP3, RYR2, UTP25,
C13orf42, DLGAP1, ZNF676, TSPYL6, MYO1D, CUX2, ZBTB16, OR6T1, MS4A6A, MATN2, PLA2G4E, PTPRM, RYR3, DPYSL2, IMPA2, LRMDA, FIP1L1, PRKD1, LINC00189, PI4KB, CAPN13, SYTL2, ADAM12, CHST9, PTPRG,
DSCAM, CDH13, NAV3, TGFBI, CASC15, RASGRF2, CNTN5, STAB2, DAPK1, STARD13, KDSR, FLT1, FGF14, ITGA1, SPACA3, AKAP13, PTPRT, FBXL21P, GLI3, DNAH9, NCK2, BORCS5, TMCC3, PRKG2, BORCS8-MEF2B,
EPHX1, SGSH, PAK5, CCDC59, FRMD4B, LPL, SEC24D, ARHGAP10, GAPVD1, COG5, DIRC3, ADAM19, MED27, PTPRB, CTIF, PDE10A, SOAT2, CSRP3, GFRA2, SYNPR, RIN2, KCNJ11, SPTBN1, MAST2, METTL25,
SLC38A3, ABTB2, PTPN9, PIP5K1A, ATP1A4, FYB1, SHB, P3H2, GBP6, KCNN3, ARHGEF3, GLRA3, ZNF592, UHRF1, TAFA2, CHCHD6, CTTNBP2, LOC100505776, IST1, LIPC, EPB41L3, GRM1, MLLT3, TSHZ3, NCS1,
F13A1, MOB3B, MYO10, SIRPB2, CDK5RAP1, SLC4A7, KCNMA1, LRTM2, CHSY3, ATXN7L1, ALMS1, WRN, SLC8A3, PLXNC1, ESD, LOC100506474, SHISA6, CCDC162P, TREM1, KCTD17, LPAR5, FABP3, EDAR, SLC8A1, MMRN1,
NFASC, ALPK3, COLQ, PAK6, ELMOD2, DLGAP3, NUMB, SH3GL2, PTPRD, MRPL3, MTCL2, SIM2, ADGB, FARP1, GCM1, TSPEAR, ALOX5AP, NALCN, CNTNAP5, MEGF11, CHSY1, KLHL14, OLFM1, EIF6, SUGP1,
CACNA2D3, AGPAT4, TBX5, ENPP4, PALLD, KDM4B, LYSMD2, SPMIP3, DLC1, TTL, IGF1R, CLIC5, FMN1, PATJ, GARIN3, GRIK2, ATP2B4, TTC17, ZIC5, ETV1, LRRC8A, PRPF18, LOC401324, PTTG1, NCOR2,
BBOX1, NBAS, KLK14, C9, SUSD1, CPN1, PZP, METTL13, TGM5, RNF157, NBEA, CORO2A, RAPGEF5, PARVA, SOX13, CPNE4, TMOD2, SMCHD1, CCDC172, SELENOS, BCAS1, CAMK1D, CADPS, KIAA0319, DDX27,
LRRTM4, LTBP1, PRLR, TSHZ2, DTNB, ZNF12
